Organism: Homo sapiens
Source: Harmonizome dataset Pathway Commons Protein-Protein Interactions
Set type: interacting protein
Association: protein-protein associations from low-throughput or high-throughput protein-protein interaction data
Measurement: association by data aggregation

Genes (358):
AARS1, ABCD1, ACLY, ACOT8, ACTG1, ACTG2, ACTN1, ACTN2, ACTN3, ACTN4, ADK, AFG3L2, AGPAT5, AHCY, AIMP1, ALAD, ALDH18A1, ALDH1L2, ALDH2, AP1B1, AP2B1, AP3B1, APEH, ARHGAP4, ARHGEF2,
ARHGEF7, ATAD1, ATAD3A, ATAD3C, ATG7, ATL3, ATP1A1, ATP1A2, ATP1A3, ATP1A4, ATP2A1, ATP2A2, ATP2A3, ATP2B1, ATP2B2, ATP2B3, ATP2B4, ATP4A, ATP5F1B, ATP6V1A, ATP6V1B2, ATP6V1H, ATXN10, BABAM2, BAG6,
BUB3, BZW2, CAMK2D, CAND1, CANX, CAP1, CAPN2, CAPZA1, CARD9, CARS1, CAT, CCT2, CCT3, CCT5, CCT6A, CCT7, CCT8, CDC37, CHI3L1, CKAP4, CLGN, CLTC, CNOT10, CNOT11, CNOT3,
COLGALT1, COPA, COPB1, COPB2, COPE, COPG1, COPG2, CORO7, CPSF6, CPT1A, CSDE1, CSE1L, CSTF3, CTPS1, CTPS2, CUL4A, CUL4B, CYFIP1, CYFIP2, CYRIA, CYRIB, DARS1, DCTN2, DDB1, DDOST,
DHCR24, DHCR7, DHX15, DHX9, DLST, DNAJA1, DNAJA2, DNAJC9, DNM1, DNM1L, DNM2, DNM3, DOCK8, DPYSL2, DYNC1I2, DYNC1LI2, EEF1D, EEF1G, EEF2, EFTUD2, EIF3B, EIF3D, EIF3F, EIF3H, EIF4A1,
EIF4A2, EIF4G1, EIF4G3, ELMO2, ERGIC3, ERLIN1, ERLIN2, ESYT1, ESYT2, EXOC5, FAF2, FAR1, FASN, FDFT1, FKBP8, GALK1, GARS1, GART, GFPT1, GFPT2, GMPS, GNA12, GNA13, GNAI2, GNAI3,
GNAL, GNAO1, GNAS, GNAT3, GRK2, GRK3, HADHA, HADHB, HARS1, HAT1, HEATR3, HNRNPD, HNRNPH1, HNRNPM, HNRNPR, HSP90AA1, HSP90AA2P, HSP90AA4P, HSP90AB1, HSP90AB2P, HSP90AB4P, HSP90B1, HSPA9, HSPD1, IARS1,
IDH1, IDH2, IKBIP, IKBKB, IKBKG, ILKAP, IMMT, IMPDH2, IPO5, IPO7, IPO8, IPO9, ITGB2, KARS1, KCTD12, KHSRP, KIF5A, KIF5B, KIF5C, KLC1, KPNB1, KTN1, LANCL1, LARS1, LCP1,
LMAN2, LPCAT1, LPCAT2, LRPPRC, LRRC8C, M6PR, MAPK1, MARS1, MCM2, MCM4, MCM6, MOGS, MSH2, MTA2, MYH9, MYO1E, MYO1F, NCAPG, NCKAP1L, NCSTN, NDUFS1, NEDD8, NEK9, NIBAN1, NOMO1,
NONO, NRDC, NSF, NUCLEOLIN, OGDH, OGDHL, OLA1, OPLAH, OTULINL, PABPC1, PABPC3, PABPC4, PAICS, PCBP1, PCBP2, PDCD6IP, PDHA1, PDHB, PDIA6, PFKL, PFKP, PHGDH, PLAA, PLIN3, PLOD1,
PLS1, PLS3, POLD1, PPA2, PPP1CA, PPP1CB, PPP1CC, PPP2CB, PPP2R2A, PPT1, PRKACA, PRKACB, PRKAG1, PRKCD, PRKDC, PRMT1, PRMT5, PRR4, PSMC3, PSMC4, PSMC5, PSMC6, PSMD1, PSMD11, PSMD12,
PSMD13, PSMD14, PSMD2, PSMD3, PSMD6, PSMD7, PTK2B, QARS, RARS1, RBBP4, RNH1, RPLP0, RPS6KA1, RPS6KA2, RPS6KA3, RRM1, SART3, SCAMP3, SCCPDH, SCFD2, SCYL1, SDHA, SEC23B, SEC63, SERPINB8,
SERPINH1, SF3A1, SFXN3, SH3BP1, SIRT7, SLC1A5, SLC25A12, SLC25A13, SLC25A24, SLC3A2, SLC7A5, SMARCB1, SQOR, SRPRA, STAT3, STXBP2, SUN2, SURF4, SYNCRIP, TARS1, TECR, TIMM50, TMPO, TNPO1, TNPO2,
TPP1, TRAP1, TRIM28, TRIP13, TUBAL3, TUBB1, TUBB3, TUBB4A, TUBB8, TUFM, UBA1, UBA7, UBC, UBD, UBE3C, UQCRC2, USP15, VARS1, VCP, VDAC2, VPS35, WASHC5, WDR77, XPO1, XPO4,
XPO7, XPOT, XRCC4, XRCC5, XRCC6, ZFYVE9, ZMPSTE24, ZWILCH

Set: RNPEP
arginyl aminopeptidase (aminopeptidase B).  (NCBI Entrez Gene Database, 6051)
Link: http://www.ncbi.nlm.nih.gov/gene/6051
